Set: NF1
Organism: Homo sapiens
Source: Harmonizome dataset MSigDB Cancer Gene Co-expression Modules
Set type: co-expressed gene
Association: gene-gene associations by co-expression of genes across collections of microarray samples
Measurement: gene expression by microarray or RNA-seq
neurofibromin 1. This gene product appears to function as a negative regulator of the ras signal transduction pathway. Mutations in this gene have been linked to neurofibromatosis type 1, juvenile myelomonocytic leukemia and Watson syndrome. The mRNA for this gene is subject to RNA editing (CGA>UGA->Arg1306Term) resulting in premature translation termination. Alternatively spliced transcript variants encoding different isoforms have also been described for this gene. [provided by RefSeq, Jul 2008] (NCBI Entrez Gene Database, 4763)
Link: http://www.broadinstitute.org/gsea/msigdb/cards/MORF_NF1

Genes (169):
CTRL, TFDP2, SYT5, ERCC4, EPHB2, PVR, CYP2E1, LBP, PRKACA, TBX19, DTNA, EXTL3, ADCYAP1, POFUT2, DKK4, ZNF266, NF1, ARL3, CYP2D6, TSSK2, CELA2B, DRC3, GPR3, POU6F2, BRD1,
MSH3, CYP11A1, IRF2, FRY, GNPAT, TRIM24, BMP10, PDE4D, NOS2, KRT2, POLR2K, NFX1, CAMK2G, HTR4, GRIK5, NFAT5, SLC4A3, NRP2, IL16, OPLAH, LEFTY1, AFF2, NR1I2, IRS2, PIGB,
PSG1, GTSE1, FIG4, ATP6V1B1, BRCA1, SLC2A1, FUT6, SLC6A11, DTX4, ITIH4, CFH, ZNF133, DOCK1, SLC16A5, IL11RA, ZNF500, FNTB, ABCB9, IL13, COLGALT2, GLE1, FLT1, KRT33A, WBP4, TMEM11,
GPATCH8, LPGAT1, BCL2, DPT, KLHL18, SLC18A1, MSL3, MYO9B, CASP10, ABCB10, SIM2, AOC4P, ENTREP1, STK17A, IGKV7-3, TBC1D22A, KRT86, SLC13A2, ERC1, MAGEA9, CEACAM4, MSX1, GRIP2, IFT27, SPEF1,
CYP2A6, NXPE3, FOSL1, ATP6V0A2, GJB5, FRYL, SCAPER, SLC6A7, KRR1, LTBP4, OPRL1, PLEKHB1, SULT2B1, PIGR, TNFRSF25, ESR1, RREB1, ABO, COX6A2, POU6F1, SLC25A11, NEUROD2, HOXD4, ZBTB22, EN2,
RXRG, ELAVL2, ITPR2, SKI, CCKAR, PAX9, TMPRSS6, ZNF592, MT4, KRT33B, SULT4A1, PIK3CB, MLN, DNAJC16, MC5R, HOXD13, GSTM5, ADCY3, SMYD5, RASSF1, MFN1, FGF18, AQP7, JRK, KANK3,
P2RY10, SP140, LY9, AGPS, PAXIP1, DAPK2, SLC22A6, NRTN, NTNG2, GPLD1, WT1, SLC30A3, ETV3, TBX5, HTR7, ZP2, ABCC8, RPS6KA5, AQP5
